Organism: Homo sapiens
Source: Harmonizome dataset GWAS Catalog SNP-Phenotype Associations
Set type: phenotype
Association: gene-phenotype associations by manual GWAS curation
Measurement: genetic association by data aggregation from genome-wide association and other genetic association studies

Genes (19):
- ZNF831 (zinc finger protein 831)
- CSK (C-terminal Src kinase)
- FES (FES proto-oncogene, tyrosine kinase)
- ARHGAP42 (Rho GTPase activating protein 42)
- PLCE1 (phospholipase C epsilon 1)
- SLC39A8 (solute carrier family 39 member 8)
- MECOM (MDS1 and EVI1 complex locus)
- MTHFR (methylenetetrahydrofolate reductase)
- CAND1.11 (uncharacterized LOC100130460)
- HFE (homeostatic iron regulator)
- BAG6 (BAG cochaperone 6)
- ATP2B1 (ATPase plasma membrane Ca2+ transporting 1)
- GOSR2 (golgi SNAP receptor complex member 2)
- MOV10 (Mov10 RNA helicase)
- PLEKHA7 (pleckstrin homology domain containing A7)
- SH2B3 (SH2B adaptor protein 3)
- CACNB2 (calcium voltage-gated channel auxiliary subunit beta 2)
- GUCY1A1 (guanylate cyclase 1 soluble subunit alpha 1)
- CASZ1 (castor zinc finger 1)

Gene list: Systolic blood pressure
PRESSURE of the BLOOD on the ARTERIES and other BLOOD VESSELS. (Experimental Factor Ontology, EFO_0004325)
Link: https://www.ebi.ac.uk/gwas/search?query=Systolic blood pressure
